# protein methylation variant WBPhenotype:0001383

Organism: Caenorhabditis elegans
Source: WormEnrichr library Phenotypes WormBase 2018
Set type: genes associated with a phenotype

Genes (12):
ama-1, cdk-9, mes-2, nos-2, prmt-1, prmt-5, set-16, set-2, T02G5.11, tlk-1, utx-1, wdr-5.1
